GO term: smooth septate junction
Species: Drosophila melanogaster
Database: Gene Ontology annotations
Description: A septate junction that lacks the regular arrays of electron-dense septae found in pleated septate junctions.
Identifier: GO:0005920
Synonyms: zonula continua
Parent terms: is a septate junction
Aspect: cellular component
Evidence codes: IDA direct assay

Genes annotated directly (8):
- cora (coracle): located in, IDA PMID:22854041
- dlg1 (discs large 1): located in, IDA PMID:22854041
- Fas3 (Fasciclin 3): located in, IDA PMID:22854041
- hoka (hoka): located in, IDA PMID:33589496
- l(2)gl (lethal (2) giant larvae): located in, IDA PMID:22854041
- mesh (mesh): located in, IDA PMID:22854041; IDA PMID:33589496
- Ssk (Snakeskin): located in, IDA PMID:22328496; IDA PMID:33589496
- Tsp2A (Tetraspanin 2A): located in, IDA PMID:26848177; IDA PMID:33589496
